# ribonuclease P RNA binding

Organism: Bos taurus
Source: Gene Ontology annotations
Aspect: molecular function
Evidence codes: IBA biological aspect of ancestor; IEA electronic annotation; ISS sequence or structural similarity

Binding to RNA subunit of ribonuclease P.

Genes annotated directly (5):
- POP4 (POP4 homolog, ribonuclease P/MRP subunit): enables, IEA; ISS; IBA
- POP5 (POP5 homolog, ribonuclease P/MRP subunit): enables, IEA; ISS; IBA
- POP7 (POP7 homolog, ribonuclease P/MRP subunit): enables, ISS
- RPP38 (ribonuclease P/MRP subunit p38): enables, ISS; IBA; IEA
- RPP40 (ribonuclease P/MRP subunit p40): enables, ISS; IEA

Genes annotated directly: enables, IEA (4):
POP1, RPP21, RPP25, RPP30

Identifier: GO:0033204
Synonyms: RNase P RNA binding
Parent terms: is a RNA binding
